Relations of Homo sapiens ZNF677 in curated interaction databases, through Pathway Commons

ZNF677 interacts with CENPB (BioGRID) [PMID 33961781]; CUL9 (BioGRID) [PMID 33961781]; DCAF13 (BioGRID) [PMID 33961781]; DDX52 (BioGRID) [PMID 33961781]; ESCO2 (BioGRID) [PMID 33961781]; FOCAD (BioGRID) [PMID 33961781]; LENG8 (BioGRID) [PMID 33961781]; MAP9 (BioGRID) [PMID 33961781]; PARN (BioGRID) [PMID 33961781]; PARVG (IntAct/BioGRID) [PMID 21988832]; PHF3 (BioGRID) [PMID 33961781]; PPHLN1 (BioGRID) [PMID 33961781]; RBMXL1 (BioGRID) [PMID 33961781]; SAFB2 (BioGRID) [PMID 33961781]; SCAF11 (BioGRID) [PMID 33961781]; SFSWAP (BioGRID) [PMID 33961781]; SLTM (BioGRID) [PMID 33961781]; TRIM37 (BioGRID) [PMID 33961781]; UTP11 (BioGRID) [PMID 33961781]; VIRMA (BioGRID) [PMID 33961781]; WDR46 (BioGRID) [PMID 33961781]; WFDC1 (IntAct/BioGRID) [PMID 21988832]; ZC3H4 (BioGRID) [PMID 33961781]; ZNF195 (BioGRID) [PMID 33961781]; ZNF320 (BioGRID) [PMID 33961781].
ZNF677 interacts with ZNF430 (BioGRID) [PMID 33961781].